Transcription factor: IKZF4 (IKAROS family zinc finger 4)
Species: Homo sapiens
Database: ChEA3 tissue library, cervix
Content: genes co-expressed with the factor in samples of this tissue

Co-expressed genes (300):
PBX2, UBE2E1, DRP2, RP13-685P2.7, TBX20, AC006987.4, DDI2, NACAD, SNX18P7, PRPS1P2, AURKC, MED1, DADB-127H9.10, COLEC10, RP11-927P21.12, GTF2IP9, HSFX2, ATP5MC1P6, GATA1, ZNF29P, NBPF2P, MARK2P9, CTC-493P15.2, DUX4, PHC1P1,
EIF4HP1, GABRB2, ANP32CP, ANO7, RP11-438J1.1, AC013410.2, RP11-667M19.5, ANGPTL8, MYOCD, MYL6P2, RP11-460B17.1, RP4-581O6.1, RP11-692E14.1, NUTM2HP, OCLM, FABP5P15, RP11-927P21.6, MIPEPP1, ZSCAN5DP, ZNF664, UBQLN1, RP3-407E4.3, COX6CP10, COX7A2P1, COX6B1P5,
GTF3AP1, PIP5K1A, H3P26, AC013410.1, AC013286.1, RP11-764I5.1, AC010132.11, RP11-382D8.3, WFDC12, ATP5MFP6, RAP1AP, RP11-478C1.8, MTND4LP9, RP4-612C19.2, AC016909.2, AC010878.3, AC131056.6, PHB1P2, IGKV1OR2-108, NOP9, MYBPH, SERBP1P4, AVPR2, CTD-3088G3.4, RP11-356O22.4,
RLIMP2, RP11-240B13.2, RPEL1, RP11-109M19.4, CHODL, AC079741.2, LL0XNC01-131B10.2, PHF5AP1, CHCHD4P3, RP4-592A1.2, TMTC2, AIG1P1, RP11-302M6.4, RP11-624D20.1, HNRNPH1P1, ALG3P1, RP3-406A7.5, ST8SIA3, RCVRN, RP11-57B24.2, RP11-82K18.2, DHX33, RP11-95J11.1, SNRPGP3, BANF1P1,
RPS20P33, RAC1P7, AC005351.1, ATP6V0CP2, TBCAP2, MINDY4, C1orf146, RP11-81B10.2, MORF4L1P1, TPM3P1, GGT8P, RP3-348I23.3, CYCSP11, SRRM2, RPS2P41, CTC-830E23.1, DPRXP3, PIGCP1, RP11-512F24.1, MRPL35P1, CBLN3, RP11-731C17.1, RP11-831F12.3, LDHAL6FP, RP11-46A10.6,
SEPTIN7P1, MROH5, LAPTM4A, TNPO3, RP11-797H7.1, DAMA-236L13.20, KRT8P4, POGZ, RP5-1073F15.1, SPDYE21, RP11-504G3.4, KCNIP3, TRAJ30, AC083862.6, AC005033.6, RP11-9M16.3, MAP2K4P1, DMRTC1B, HOXB9, DMRTC1, RP4-730K3.3, GORASP2, RP11-241J12.1, SH3GL1P1, SAP130,
AC007312.3, INSRR, TEX38, CBX3P5, RP11-62J1.3, RANP9, H1-1, TMEM72, NLRP6, POTED, MTATP6P24, AADACL3, FOSL1P1, RP11-101O6.2, MARK3P3, CHADL, SELENOV, OCM, TMPRSS6, COX5BP2, RP11-427P5.3, BX072566.1, RCC2, RP4-758J24.4, CTD-2228K2.2,
H2AZP4, RPRD2, ARR3, RHBDL3, CTD-2339M3.1, KRT17P7, YPEL5P2, RP11-572M11.2, AC114812.9, WNK1, GMPPA, AL121578.7, RP11-63A23.2, FBXO10, RP3-497J21.1, RP11-12J10.3, RP11-20I20.1, UCP3, CHIAP2, HDAC1P2, AC023271.1, RPS3P2, AC069368.3, SYCP2L, AMMECR1LP1,
UBE2CP1, MTCO3P2, ZCCHC2, LVRN, FOXO3B, RP11-95I19.2, DNAI2, RP11-629O1.3, RPL12P44, PDE1C, COX7CP1, RP11-410C4.2, NUTM1, NUMBL, RP11-266L9.6, RP11-309L24.6, RP11-641C17.1, RP11-12A20.11, OR5BH1P, SORCS1, RP11-328C8.2, MYO16, RP11-548K12.12, RP11-457I16.4, TCF20,
TTC23L, RP11-206F17.2, SLCO2A1, RBMS1P1, CLDN6, EIF4BP5, CTD-2017C7.3, TNMD, CLIC6, ZSWIM5P1, LARP1, PNMA5, PTPRT, HIPK2, MFSD1P1, OR6W1P, RP11-692M12.5, BAZ1B, RPS15AP10, OR7E117P, LRRC38, RP11-214K3.5, COQ10BP2, RP11-17P16.2, FCF1P7,
RP11-95P9.1, RP11-662B19.1, BTF3L4P1, RP11-167P22.4, RP11-174O3.3, KIRREL1, RP11-8L18.2, OR52J1P, FSTL4, RP11-255A11.4, PIK3C2B, RP11-11N6.1, ATP1B1P1, COX6CP13, RGP1, ZSWIM5, SLAIN2, OR7E155P, KDELR2, HSPE1P2, AC005488.11, PHB1P21, FBXW4P1, GPRC5B, GABRQ,
CCT7P1, AP000351.4, HNRNPUL2-BSCL2, TOMM20, ATF6B, CTAGE14P, PLET1, SRP68P3, RP3-425C14.6, CLN6, RP11-91P24.3, ONECUT2, RP4-814D15.1, TSSK3, MTPN, KIF25, ARL15, KRT86, SPRING1, RACGAP1, METTL27, LDLRAD2, SCMH1, RP11-726G23.12, FADS2
